MELORHEOSTOSIS, ISOLATED
Homo sapiens, DisGeNET, all sources

UMLS: C3149631
Class: Disease or Syndrome

Score 0.3 or more (1):
LEMD3

Score below 0.1, mostly text-mined (34):
- HBB (hemoglobin subunit beta)
- HBA1 (hemoglobin subunit alpha 1)
- HBA2 (hemoglobin subunit alpha 2)
- HBD (hemoglobin subunit delta)
- HBG1 (hemoglobin subunit gamma 1)
- HBG2 (hemoglobin subunit gamma 2)
- MYC (MYC proto-oncogene, bHLH transcription factor)
- ALAS1 (5'-aminolevulinate synthase 1)
- ATP7A (ATPase copper transporting alpha)
- BAGE (B melanoma antigen)
- GAGE1 (G antigen 1)
- GAGE4 (G antigen 4)
- GAGE5 (G antigen 5)
- GATA1 (GATA binding protein 1)
- HBE1 (hemoglobin subunit epsilon 1)
- HLA-C (major histocompatibility complex, class I, C)
- KRAS (KRas proto-oncogene, GTPase)
- NOTCH1 (notch receptor 1)
- MAP2K1 (mitogen-activated protein kinase kinase 1)
- PTGS2 (prostaglandin-endoperoxide synthase 2)
- CCL2 (C-C motif chemokine ligand 2)
- SLC1A1 (solute carrier family 1 member 1)
- SOX10 (SRY-box transcription factor 10)
- SSX2 (SSX family member 2)
- TGFB1 (transforming growth factor beta 1)
- VIM (vimentin)
- MIA (MIA SH3 domain containing)
- PDCD5 (programmed cell death 5)
- CD274 (CD274 molecule)
- PRDM16 (PR/SET domain 16)
- CPO (carboxypeptidase O)
- SMIM10L2A (small integral membrane protein 10 like 2A)
- SMIM10L2B (small integral membrane protein 10 like 2B)
- SSX2B (SSX family member 2B)
